GO term: amino acid catabolic process
Species: Sus scrofa
Database: Gene Ontology annotations
Description: The chemical reactions and pathways resulting in the breakdown of amino acids, organic acids containing one or more amino substituents.
Identifier: GO:0009063
Synonyms: amino acid breakdown; amino acid catabolism; amino acid degradation; cellular amino acid catabolic process
Parent terms: is a amino acid metabolic process; is a catabolic process
Child terms with annotated genes: L-arginine catabolic process (6); L-asparagine catabolic process (1); L-aspartate catabolic process (3); L-glutamate catabolic process (5); L-glutamine catabolic process (6); glycine catabolic process (8); L-histidine catabolic process (5); L-phenylalanine catabolic process (6); L-proline catabolic process (4); L-serine catabolic process (3); L-threonine catabolic process (4); L-tryptophan catabolic process (8); L-tyrosine catabolic process (3); L-ornithine catabolic process (1); branched-chain amino acid catabolic process (19); GABA catabolic process (2); L-citrulline catabolic process (1); L-cysteine catabolic process (3); trans-4-hydroxy-L-proline catabolic process (2); L-lysine catabolic process (8); D-amino acid catabolic process (2); L-alanine catabolic process (5); L-homocysteine catabolic process (3)
Aspect: biological process
Evidence codes: IBA biological aspect of ancestor; IEA electronic annotation

Genes annotated directly (1):
- LOC100525099 (L-amino-acid oxidase): involved in, IBA

Genes annotated directly: involved in, IEA (6):
DAO, ETFB, GCDH, ENOSF1, DHTKD1, ALDH7A1

Further genes annotated to more specific terms (88):
- BLMH (bleomycin hydrolase)
- UROC1 (urocanate hydratase 1)
- GSTZ1 (glutathione S-transferase zeta 1)
- HSD17B10 (hydroxysteroid 17-beta dehydrogenase 10)
- AMDHD1 (amidohydrolase domain containing 1)
- AASS (aminoadipate-semialdehyde synthase)
- TDO2 (tryptophan 2,3-dioxygenase)
- HAL (histidine ammonia-lyase)
- OTC (ornithine transcarbamylase)
- AUH (AU RNA binding methylglutaconyl-CoA hydratase)
- RIMKLB (ribosomal modification protein rimK like family member B)
- ALDH4A1 (aldehyde dehydrogenase 4 family member A1)
- A0A8W4FM77
- BCAT2 (branched chain amino acid transaminase 2)
- AFMID (arylformamidase)
- ALDH5A1 (aldehyde dehydrogenase 5 family member A1)
- HGD (homogentisate 1,2-dioxygenase)
- RIMKLA (ribosomal modification protein rimK like family member A)
- ALDH6A1 (aldehyde dehydrogenase 6 family member A1)
- AMT (aminomethyltransferase)
- FTCD (formimidoyltransferase cyclodeaminase)
- SDSL (serine dehydratase like)
- HIBCH (3-hydroxyisobutyryl-CoA hydrolase)
- PPP1R16A
- GCSH (glycine cleavage system protein H)
- IVD (isovaleryl-CoA dehydrogenase)
- GCAT (glycine C-acetyltransferase)
- KMO (kynurenine 3-monooxygenase)
- DLD (dihydrolipoamide dehydrogenase)
- GLS2 (glutaminase 2)
- ALDH18A1 (aldehyde dehydrogenase 18 family member A1)
- BCKDHA (branched chain keto acid dehydrogenase E1 subunit alpha)
- A0A8W4FFR2
- DDAH1 (dimethylarginine dimethylaminohydrolase 1)
- A0A287ABJ1
- PYCR2 (pyrroline-5-carboxylate reductase 2)
- GPT (glutamic--pyruvic transaminase)
- HDC (histidine decarboxylase)
- GLS (glutaminase)
- HMGCLL1 (3-hydroxy-3-methylglutaryl-CoA lyase like 1)
- NOS2 (nitric oxide synthase 2)
- PPM1K (protein phosphatase, Mg2+/Mn2+ dependent 1K)
- GLDC (glycine decarboxylase)
- ACMSD (aminocarboxymuconate semialdehyde decarboxylase)
- GLUD1 (glutamate dehydrogenase 1)
- PAH (phenylalanine hydroxylase)
- A0A8W4FFJ1
- GOT2 (glutamic-oxaloacetic transaminase 2)
- ASS1 (argininosuccinate synthase 1)
- TAT (tyrosine aminotransferase)
- ACAT1 (acetyl-CoA acetyltransferase 1)
- HMGCL (3-hydroxy-3-methylglutaryl-CoA lyase)
- GOT1 (glutamic-oxaloacetic transaminase 1)
- SLC25A44 (solute carrier family 25 member 44)
- THA1 (threonine aldolase 1)
- A0A5G2Q7V0
- HIBADH (3-hydroxyisobutyrate dehydrogenase)
- ASRGL1 (asparaginase and isoaspartyl peptidase 1)
- NOS3 (nitric oxide synthase 3)
- PRODH (proline dehydrogenase 1)
- NOS1 (nitric oxide synthase 1)
- MTRR (5-methyltetrahydrofolate-homocysteine methyltransferase reductase)
- ECHS1 (enoyl-CoA hydratase, short chain 1)
- A0A287ACB9
- PYCR3 (pyrroline-5-carboxylate reductase 3)
- HOGA1 (4-hydroxy-2-oxoglutarate aldolase 1)
- LOC100515508
- DDO (D-aspartate oxidase)
- IDO2 (indoleamine 2,3-dioxygenase 2)
- TDH (L-threonine dehydrogenase)
- CDO1 (cysteine dioxygenase type 1)
- FAH (fumarylacetoacetate hydrolase)
- IDO1 (indoleamine 2,3-dioxygenase 1)
- GPT2 (glutamic--pyruvic transaminase 2)
- PIPOX (pipecolic acid and sarcosine oxidase)
- HAAO (3-hydroxyanthranilate 3,4-dioxygenase)
- HPD (4-hydroxyphenylpyruvate dioxygenase)
- KYNU (kynureninase)
- BCAT1 (branched chain amino acid transaminase 1)
- AGXT (alanine--glyoxylate aminotransferase)
- DBT (dihydrolipoamide branched chain transacylase E2)
- AGXT2 (alanine--glyoxylate aminotransferase 2)
- MCCC2 (methylcrotonyl-CoA carboxylase subunit 2)
- CBS (cystathionine beta-synthase)
- OAT (ornithine aminotransferase)
- BCKDHB (branched chain keto acid dehydrogenase E1 subunit beta)
- ABAT (4-aminobutyrate aminotransferase)
- PRODH2 (proline dehydrogenase 2)
